microRNA set: RP5-1073O3.5
Species: Homo sapiens
Database: miEAA, NPInter mature

microRNAs (1):
hsa-miR-106a-3p
